Organism: Homo sapiens
Source: Enrichr library DSigDB
Set type: genes related to a drug: targets, kinase assay hits, perturbation signatures and literature links
Resource: http://tanlab.ucdenver.edu/DSigDB/DSigDBv1.0/

Genes (48):
- MYC (MYC proto-oncogene, bHLH transcription factor)
- PMAIP1 (phorbol-12-myristate-13-acetate-induced protein 1)
- BAX (BCL2 associated X, apoptosis regulator)
- TYMS (thymidylate synthetase)
- CASP3 (caspase 3)
- DPYD (dihydropyrimidine dehydrogenase)
- VDR (vitamin D receptor)
- COPS5 (COP9 signalosome subunit 5)
- RBM17 (RNA binding motif protein 17)
- CASP9 (caspase 9)
- ACVR1C (activin A receptor type 1C)
- KAT2A (lysine acetyltransferase 2A)
- USP1 (ubiquitin specific peptidase 1)
- NODAL (nodal growth differentiation factor)
- POLK (DNA polymerase kappa)
- BIRC2 (baculoviral IAP repeat containing 2)
- SLC31A1 (solute carrier family 31 member 1)
- PDCD1LG2 (programmed cell death 1 ligand 2)
- PTGS2 (prostaglandin-endoperoxide synthase 2)
- ALDH1A1 (aldehyde dehydrogenase 1 family member A1)
- HSD17B10 (hydroxysteroid 17-beta dehydrogenase 10)
- ERBB2 (erb-b2 receptor tyrosine kinase 2)
- NBAS (NBAS subunit of NRZ tethering complex)
- PARP1 (poly(ADP-ribose) polymerase 1)
- TP53 (tumor protein p53)
- BRCA1 (BRCA1 DNA repair associated)
- STX2 (syntaxin 2)
- ARFGEF1 (ARF guanine nucleotide exchange factor 1)
- FAS (Fas cell surface death receptor)
- DCT (dopachrome tautomerase)
- MAPT (microtubule associated protein tau)
- SIK1 (salt inducible kinase 1)
- PCNA (proliferating cell nuclear antigen)
- NFKBIA (NFKB inhibitor alpha)
- NFE2L2 (NFE2 like bZIP transcription factor 2)
- NFKB1 (nuclear factor kappa B subunit 1)
- TFAP2A (transcription factor AP-2 alpha)
- BCL2 (BCL2 apoptosis regulator)
- KLK3 (kallikrein related peptidase 3)
- GSTP1 (glutathione S-transferase pi 1)
- EPCAM (epithelial cell adhesion molecule)
- MIR630 (microRNA 630)
- BCL2L12 (BCL2 like 12)
- CDKN1A (cyclin dependent kinase inhibitor 1A)
- ALDH3A1 (aldehyde dehydrogenase 3 family member A1)
- TOP2A (DNA topoisomerase II alpha)
- RELA (RELA proto-oncogene, NF-kB subunit)
- CD274 (CD274 molecule)

Gene set: carboplatin CTD 00007106
